Disease: EEG with spike-wave complexes
Species: Homo sapiens
Database: DisGeNET, all sources
UMLS: C4023683
Class: Finding

Score 0.1 to 0.3 (23):
GABRD, GABRG2, GNAO1, KCNA1, NEUROD2, PURA, SCN1A, SCN1B, SCN2A, SCN9A, CDKL5, STXBP1, CASK, PIGQ, PNKP, PIGP, SLC25A22, TRIM8, ADGRV1, STX1B, SIK1, ARX, HCN1
